Organism: Homo sapiens
Source: Harmonizome dataset GO Biological Process Annotations
Set type: biological process
Association: gene-biological process associations from curated gene annotations
Measurement: association by literature curation

Genes (13):
CHIA, OVGP1, RENBP, MGAT1, CTBS, CHI3L2, AMDHD2, CHI3L1, NPL, NAGK, GNPDA1, CHIT1, CHID1

Gene list: amino sugar catabolic process
The chemical reactions and pathways resulting in the breakdown of any amino sugar, sugars containing an amino group in place of a hydroxyl group. (Gene Ontology, GO_0046348)
Link: http://amigo.geneontology.org/amigo/term/GO:0046348
